negative regulation of transmembrane receptor protein serine/threonine kinase signaling pathway
Xenopus laevis, Gene Ontology annotations

Any process that decreases the rate, frequency, or extent of the series of molecular signals generated as a consequence of a transmembrane receptor serine/threonine kinase binding to its physiological ligand.

Identifier: GO:0090101
Synonyms: negative regulation of transmembrane receptor protein serine/threonine kinase signalling pathway
Parent terms: is a negative regulation of signal transduction; is a regulation of transmembrane receptor protein serine/threonine kinase signaling pathway
Regulates: negatively regulates cell surface receptor protein serine/threonine kinase signaling pathway
Child terms with annotated genes: negative regulation of transforming growth factor beta receptor signaling pathway (7); negative regulation of BMP signaling pathway (16); negative regulation of activin receptor signaling pathway (5); negative regulation of SMAD protein signal transduction (1)
Aspect: biological process
Evidence codes: IEA electronic annotation

Genes annotated directly (1):
- ints9.S (integrator complex subunit 9 S homeolog): acts upstream of or within, IEA

Further genes annotated to more specific terms (26):
- bambi.L (BMP and activin membrane-bound inhibitor L homeolog)
- bambi.S (BMP and activin membrane-bound inhibitor S homeolog)
- cer1.S (cerberus 1, DAN family BMP antagonist S homeolog)
- dand5.L (DAN domain family member 5, BMP antagonist L homeolog)
- dand5.S (DAN domain family member 5, BMP antagonist S homeolog)
- grem1.L (gremlin 1, DAN family BMP antagonist L homeolog)
- irx1.L (iroquois homeobox 1 L homeolog)
- irx1.S (iroquois homeobox 1 S homeolog)
- ldlrad4.L (low density lipoprotein receptor class A domain containing 4 L homeolog)
- ldlrad4.S (low density lipoprotein receptor class A domain containing 4 S homeolog)
- nog.L (noggin L homeolog)
- nog.S (noggin S homeolog)
- nog2.L (noggin 2 L homeolog)
- nog2.S (noggin 2 S homeolog)
- nog4.L (noggin 4 L homeolog)
- nog4.S (noggin 4 S homeolog)
- pmepa1.L (prostate transmembrane protein, androgen induced 1 L homeolog)
- pmepa1.S (prostate transmembrane protein, androgen induced 1 S homeolog)
- pou5f3.2.L (POU class 5 homeobox 3, gene 2 L homeolog)
- pou5f3.3.L (POU class 5 homeobox 3, gene 3 L homeolog)
- rbpms2.S (RNA binding protein with multiple splicing 2 S homeolog)
- smurf1.L (SMAD specific E3 ubiquitin protein ligase 1 L homeolog)
- sox3.S (SRY-box 3 S homeolog)
- strap.L (serine/threonine kinase receptor associated protein L homeolog)
- tmem53.L (transmembrane protein 53 L homeolog)
- tmem53.S (transmembrane protein 53 S homeolog)
